GO term: negative regulation of skeletal muscle satellite cell proliferation
Species: Rattus norvegicus
Database: Gene Ontology annotations
Description: Any process that stops, prevents or reduces the frequency, rate or extent of satellite cell proliferation.
Identifier: GO:1902723
Synonyms: down regulation of satellite cell proliferation; down-regulation of satellite cell proliferation; downregulation of satellite cell proliferation
Parent terms: is a regulation of skeletal muscle satellite cell proliferation; is a negative regulation of skeletal muscle cell proliferation
Regulates: negatively regulates skeletal muscle satellite cell proliferation
Aspect: biological process
Evidence codes: IEA electronic annotation; ISO sequence orthology; ISS sequence or structural similarity

Genes annotated directly (4):
- Akirin1 (akirin 1): involved in, IEA; ISO
- Ephb1 (Eph receptor B1): involved in, ISS; IEA; ISO
- Mstn (myostatin): involved in, ISS
- Six5 (SIX homeobox 5): involved in, IEA; ISO
